Myelinating Schwann cells, Brain
Homo sapiens, ScType database

Tissue: Brain

Expressed markers (4):
- MPZ (myelin protein zero)
- MBP (myelin basic protein)
- EGR2 (early growth response 2)
- SOX10 (SRY-box transcription factor 10)
